Organism: Mus musculus
Source: Mouse Genome Informatics, Mammalian Phenotype annotations of single-gene genotypes

Genes whose perturbation gives this phenotype (10):
- Pou1f1 (POU domain, class 1, transcription factor 1): Pou1f1<dw>/Pou1f1<dw> PMID:19176829
- Slc26a5 (solute carrier family 26, member 5): Slc26a5<tm1Jnz>/Slc26a5<tm1Jnz> PMID:12239568
- Whrn (whirlin): Whrn<wi>/Whrn<wi> PMID:27117407
- Chd7 (chromodomain helicase DNA binding protein 7): Chd7<Ome>/Chd7<+> PMID:22539951
- Alg10 (ALG10 alpha-1,2-glucosyltransferase): Alg10b<nse5>/Alg10b<nse5> PMID:24303013
- Ush1g (USH1 protein network component sans): Ush1g<tm1.2Ugds>/Ush1g<tm1.2Ugds> PMID:21436032
- Myo7a (myosin VIIA): Myo7a<816SB>/Myo7a<816SB> PMID:9435277
- hb (head bobber): hb/hb
- Cib2 (calcium and integrin binding family member 2): Cib2<tm1.1Aela>/Cib2<tm1.1Aela> PMID:29084757
- Espn (espin): Espn<je>/Espn<je> PMID:6871029

Phenotype: absent cochlear microphonics
absence or loss of the bioelectric potentials produced by the hair cells of the organ of Corti in response to sound
Identifier: MP:0004413
Synonyms: absent cochlear potential
Parent terms: is a abnormal cochlear microphonics
